Pancytopenia
Homo sapiens, Comparative Toxicogenomics Database

Identifier: MESH:D010198

Therapeutic target genes (2):
- CSF3 (colony stimulating factor 3): PMID 17505274, 9051142
- EPO (erythropoietin): PMID 9051142

Marker or mechanism genes (5):
- DHFR (dihydrofolate reductase): PMID 21310276
- MECOM (MDS1 and EVI1 complex locus): PMID 27725143
- MOCOS (molybdenum cofactor sulfurase): PMID 29935280
- RPL27A (ribosomal protein L27a): PMID 21674502
- SLC46A1 (solute carrier family 46 member 1): PMID 21346251
